# NEUROG3 (neurogenin 3)

Organism: Homo sapiens
Source: ChEA3, ARCHS4 co-expression library
Content: the 300 genes whose expression follows the factor's most closely across public RNA-seq samples

Co-expressed genes (300):
KLK13 KLK12 SEC11C TFF3 CBFA2T2 HEPACAM2 INSM1 KCTD9P1 POU5F1P6 DDC GHRL RNF183 HES6 GSTA4 RGS4 KLK14 CEP72 C1QL1 DVL3 RGS16 HMGB3 FCF1P1 LIPJ IFIT6P RBBP8NL
DLL3 PLD3 EPM2A SLC18A1 TSPAN6 VWA5B2 LRCH2 NCOA5 HSPE1P13 CENPUP2 TCTN1 CLDN5 USP41P TAS2R5 ADI1 NKX2-2 ZBTB18 RPS23P10 GRID2IP EDDM3DP GPBAR1 PCBP4 SMG1P4 LMNA FOXA2
SF3A3P2 PTTG1P1 RNF224 RET IFT46 CCDC154 PCNT ZNF254 C2CD4D ARL15 PBX2P1 PRR36 TOX3 RBM4 GAPDHP34 GBA3 PFKFB4 LNX1 PLPPR3 BTBD18 BIK MADD RAB3B KLC4 IGLV3-26
CRIP2 ATP11A EPCAM DPP10 KCNF1 EPB41L5 FAAH2 OR1X1P SPAG7 TRIM43CP EXD2 FANCE PCDHB9 CPEB3 HS6ST1P1 TRIM43B SERGEF ST18 APMAP SSR4 PPP1R27 PTGER1 FRYL PHC2 IGHV3-22
SSR2 FARP1 ENPP7P4 GABRR1 B3GNT5 GSE1 TMEM163 NDUFA8 LRRC8B ARHGEF38 SAPCD2P2 CCNL2 PLCL1 UBE2Q2P16 HACD3 KIF19 H3-3A CCDC150P1 PRXL2A BTBD1 NANOS1 CEBPA FOXO3B NEUROD1 ISX
ERLN NDUFB11 RGL3 TIGD3 SLC25A14 CEP63 ZNF510 NPTX1 OGFOD1P1 RGS17 YWHAZP7 ZNRF2P3 FOXP4 FBXL15 RHBDL3 FGD6 IRX5 OR10AE1P IRF2BP1 ASCL1 NOL11 LRRC42 KLHL10 PREP BARX1
ZNF821 FAM91A1 GOLGA8N GBF1 NCBP3 UCP1 IP6K2 MICAL1 OFCC1 RHBDL1 BARHL1 DHRS1 NSUN6 ROBO1 PI4KAP1 THAP12P3 PUM1 UBA3 PNPLA7 MVD FBXO33 OLFML2B PABPC5 FNBP1L LMBR1
TMEM51 PLXNB1 PRR35 NOL6 PPP2CA GSTA9P PGAP1 TRPM5 MARCKSL1 SLC2A12 ACAD9 IGFBP2 RNPEP CLIC6 ABHD17AP6 COPS5 HELQ PRDX2 CAMSAP3 POGK MAP6D1 NBEAL2 SPATC1L UBE2V1P11 CHUK
TARDBP FBRSL1 VMA22 PHETA1 RAP1GAP2 GPR21 REV3L NIPSNAP1 SPTLC1P2 SLC22A31 GALNT12 GTF3C1 SMPD2 SDK1 SOX6 GUSBP3 SSBP3 ZNF23 HSBP1 WNT4 OPRK1 FZD2 SLC36A1 NSDHL GALR1
PLEKHA6 CELSR3 GOLGA8J CELF3 SLC26A4 GNG5 UFD1 CYTH2 H3P6 GIP ABHD14A GUSBP9 LSR ZMIZ1 STS RGS12 REXO1L5P TMEM54 TIFAB DOHH CMTM8 PCSK1 CXXC4 SCYL2 SSC4D
TCERG1L BAHCC1 GABARAPL2 EIF4ENIF1 EPHB3 TMEM74 GRWD1 CHGA DACH1 LRSAM1 CDK16 C2CD4C NAAA CBFA2T3 RNF7 PKD1L3 GEMIN2 GFI1 TAS2R62P PARD3 BTG2 CHD7 WDR6 NEURL1 QSOX2
OFD1P3Y MCOLN3 MTCO3P38 CRPP1 PPP1R14B DPYSL4 BSG CHERP KCNB2 BCRP3 RNF141 RPAIN ZNHIT3 MUC6 DUSP8 HMX3 CDK13 B4GALNT4 SMOC2 PLPPR4 BCKDHA FBXW10B PLAGL2 HHLA2 GUSBP4
